Organism: Homo sapiens
Source: miEAA, NPInter precursor

microRNAs (2):
- hsa-mir-122
- hsa-mir-98

microRNA set: SCML2
